Phenotype: short humerus
Species: Mus musculus
Database: Mouse Genome Informatics, Mammalian Phenotype annotations of single-gene genotypes
Description: reduced length of one or both of the bones of the forelimb that articulates with the scapula above and the radius and ulna below
Identifier: MP:0004351
Synonyms: decreased humerus length
Parent terms: is a decreased length of long bones; is a abnormal humerus morphology

Genes whose perturbation gives this phenotype (51):
- Bpnt2 (3'(2'), 5'-bisphosphate nucleotidase 2): Bpnt2<Gt(RST634)Byg>/Bpnt2<Gt(RST634)Byg> PMID:18695242
- tch (tich): tch/tch PMID:2040451
- Pappa2 (pappalysin 2): Pappa2<tm1.1Jkcs>/Pappa2<tm1.1Jkcs> PMID:23457539
- Pthlh (parathyroid hormone-like peptide): Pthlh<tm1Fbe>/Pthlh<tm1Fbe> PMID:14751559
- stm (stumpy): stm/stm PMID:641946
- Ihh (Indian hedgehog): Ihh<tm1Amc>/Ihh<tm1Amc> PMID:11748145
- Kdm6b (KDM1 lysine (K)-specific demethylase 6B): Kdm6b<tm1.1Cdcn>/Kdm6b<tm1.1Cdcn> PMID:25587042
- Bmp5 (bone morphogenetic protein 5): Bmp5<se>/Bmp5<se> PMID:5692092; Bmp5<se>/Bmp5<+> PMID:5692092; Bmp5<se-Ca>/Bmp5<se-Ca> PMID:5692092; 1 more
- Ift172 (intraflagellar transport 172): Ift172<avc1>/Ift172<avc1> PMID:21653639
- Nabp2 (nucleic acid binding protein 2): Nabp2<tm1.2Kkha>/Nabp2<tm1.2Kkha> PMID:23408915
- Pds5b (PDS5 cohesin associated factor B): Pds5b<tm1Jmi>/Pds5b<tm1Jmi> PMID:17652350
- Slc10a7 (solute carrier family 10 (sodium/bile acid cotransporter family), member 7): Slc10a7<tm1a(EUCOMM)Hmgu>/Slc10a7<tm1a(EUCOMM)Hmgu> PMID:30082715
- Foxc1 (forkhead box C1): Foxc1<ch>/Foxc1<ch>
- Pbxip1 (pre B cell leukemia transcription factor interacting protein 1): Pbxip1<em1Smoc>/Pbxip1<em1Smoc> PMID:30659184
- Adamts17 (ADAM metallopeptidase with thrombospondin type 1 motif 17): Adamts17<tm1.2Taks>/Adamts17<tm1.2Taks> PMID:31201465
- Lep (leptin): Lep<ob>/Lep<ob> PMID:16039170
- Pkdcc (protein kinase domain containing, cytoplasmic): Pkdcc<tm1.1Mask>/Pkdcc<tm1.1Mask> PMID:19465597; Pkdcc<tm1.2Azun>/Pkdcc<tm1.2Azun> PMID:23792766
- Vkorc1 (vitamin K epoxide reductase complex, subunit 1): Vkorc1<tm1.1Jobg>/Vkorc1<tm1.1Jobg> PMID:19492146
- Runx3 (runt related transcription factor 3): Runx3<tm1Yg>/Runx3<tm1Yg> PMID:25605327
- Inpp4b (inositol polyphosphate-4-phosphatase, type II): Inpp4b<tm1.1Jva>/Inpp4b<tm1.1Jva> PMID:21982707
- Evc2 (EvC ciliary complex subunit 2): Evc2<tm1.1Mis>/Evc2<tm1.1Mis> PMID:26219237
- Xylt1 (xylosyltransferase 1): Xylt1<npo>/Xylt1<npo> PMID:24161523
- Mmp16 (matrix metallopeptidase 16): Mmp16<tm1Khol>/Mmp16<tm1Khol> PMID:18022611
- Gli2 (GLI-Kruppel family member GLI2): Gli2<tm1Alj>/Gli2<tm1Alj> PMID:9006072
- Prkg2 (protein kinase, cGMP-dependent, type II): Prkg2<tm1Pfe>/Prkg2<tm1Pfe> PMID:8953039
- Npr2 (natriuretic peptide receptor 2): Npr2<cn>/Npr2<cn> PMID:5713631; Npr2<pwe>/Npr2<pwe> PMID:23065701
- Wnt5a (WNT family member 5A): Wnt5a<tm1Amc>/Wnt5a<tm1Amc> PMID:10021340
- Gdf5 (growth differentiation factor 5): Gdf5<brp>/Gdf5<brp> PMID:908358; Gdf5<bp>/Gdf5<bp>
- Col2a1 (collagen, type II, alpha 1): Col2a1<Rgsc856>/Col2a1<+>; Col2a1<Lpk>/Col2a1<+> PMID:22028304; Col2a1<tm1Dshh>/Col2a1<tm1Dshh> PMID:24475193; 1 more
- Wnt7a (WNT family member 7A): Wnt7a<px-2J>/Wnt7a<px-2J>
- Fgfr3 (fibroblast growth factor receptor 3): Fgfr3<tm1Cxd>/Fgfr3<tm1Cxd> PMID:9887329; Fgfr3<tm4.1Cxd>/Fgfr3<+> PMID:10861287; Fgfr3<tm3.1Cxd>/Fgfr3<tm3.1Cxd> PMID:10587515
- Acan (aggrecan): Acan<cmd>/Acan<cmd> PMID:632744
- Tnni2 (troponin I, skeletal, fast 2): Tnni2<tm1Sgao>/Tnni2<tm1Sgao> PMID:25340332
- Csgalnact1 (chondroitin sulfate N-acetylgalactosaminyltransferase 1): Csgalnact1<tm1.1Nari>/Csgalnact1<tm1.1Nari> PMID:21148564
- Hoxd9 (homeobox D9): Hoxd9<tm1Ipc>/Hoxd9<tm1Ipc> PMID:8625797
- Wdr4 (WD repeat domain 4): Wdr4<em1Bcgen>/Wdr4<em1Bcgen> PMID:39255038
- Tent5a (terminal nucleotidyltransferase 5A): Tent5a<m1Mhda>/Tent5a<m1Mhda> PMID:26803617
- Ror2 (receptor tyrosine kinase-like orphan receptor 2): Ror2<tm1Gdy>/Ror2<tm1Gdy> PMID:10700181
- Smpd3 (sphingomyelin phosphodiesterase 3, neutral): Smpd3<fro>/Smpd3<fro> PMID:8456819
- Nipbl (NIPBL cohesin loading factor): Nipbl<tm1.2Hpt>/Nipbl<+> PMID:24700590
- Phex (phosphate regulating endopeptidase homolog, X-linked): Phex<Ska1>/Phex<+> PMID:12414538; Phex<Ska1>/Y PMID:12414538
- Zfhx4 (zinc finger homeodomain 4): Zfhx4<tm1.1Rnis>/Zfhx4<tm1.1Rnis> PMID:34732852
- Fgf9 (fibroblast growth factor 9): Fgf9<Eks>/Fgf9<Eks> PMID:12140681
- Cbs (cystathionine beta-synthase): Cbs<tm1Unc>/Cbs<tm1Unc> PMID:15622513
- Tbx15 (T-box 15): Tbx15<tm1Akis>/Tbx15<tm1Akis> PMID:15652702
- Postn (periostin, osteoblast specific factor): Postn<tm1Sjc>/Postn<tm1Sjc> PMID:16314533
- Mmp14 (matrix metallopeptidase 14 (membrane-inserted)): Mmp14<tm1Hbh>/Mmp14<tm1Hbh> PMID:18022611
- Gli3 (GLI-Kruppel family member GLI3): Gli3<Xt-J>/Gli3<Xt-J> PMID:9006072
- Evc (EvC ciliary complex subunit 1): Evc<tm1Jago>/Evc<tm1Jago> PMID:17660199
- Rpl38 (ribosomal protein L38): Rpl38<Ts>/Rpl38<+>
- Dym (dymeclin): Dym<Gt(GTR1.3)1Rul>/Dym<Gt(GTR1.3)1Rul> PMID:18852472
